Organism: Bos taurus
Source: Gene Ontology annotations
Aspect: biological process
Evidence codes: IBA biological aspect of ancestor; IEA electronic annotation; ISS sequence or structural similarity

Genes annotated directly (4):
- ABCA4 (ATP binding cassette subfamily A member 4): involved in, IEA
- LOC507550: involved in, IEA
- RBP4: involved in, IBA
- STRA6: involved in, IEA; ISS; IBA

GO term: retinol transport
The directed movement of retinol into, out of or within a cell, or between cells, by means of some agent such as a transporter or pore. Retinol is vitamin A1, 2,6,6-trimethyl-1-(9'-hydroxy-3',7'-dimethylnona-1',3',5',7'-tetraenyl)cyclohex-1-ene, one of the three components that makes up vitamin A.
Identifier: GO:0034633
Synonyms: vitamin A1 transport
Parent terms: is a organic hydroxy compound transport; is a terpenoid transport
